Organism: Homo sapiens
Source: miEAA, GO Annotations indirect mature

microRNAs (3):
- hsa-miR-124-3p
- hsa-miR-335-5p
- hsa-miR-7-5p

microRNA set: androstan-3-alpha,17-beta-diol dehydrogenase activity (GO:0047044)
